Kinase: MOK (MOK protein kinase)
Species: Homo sapiens
Database: KEA3, mentha library
Content: binding partners from mentha

Interacting proteins (13):
CAMK2D, CDC37, H1-3, HUWE1, IMPDH1, INSR, MAPK6, NAA50, PNPO, S100P, SDF4, WDR18, ZNF223
